Organism: Drosophila melanogaster
Source: FlyBase gene groups

Trappiii complex (TRAPPIII) (11):
- Bet3 (Blocked early in transport 3)
- Bet5 (Blocked early in transport 5)
- CG11396 (uncharacterized protein)
- CG4953 (uncharacterized protein)
- CG9067 (uncharacterized protein)
- gry (gryzun)
- l(3)76BDm (lethal (3) 76BDm)
- Trs20
- Trs23
- Trs31
- Trs33

Trappii complex (TRAPPII) (9):
- Bet3 (Blocked early in transport 3)
- Bet5 (Blocked early in transport 5)
- brun (brunelleschi)
- CG9067 (uncharacterized protein)
- SIDL (Shal Interactor of Di-Leucine Motif)
- Trs20
- Trs23
- Trs31
- Trs33

Gene group: Trapp complexes (TRAPP)
Identifier: FBgg0000149
Parent terms: subgroup of Tethering complexes (TETH-C); subgroup of Rab guanine nucleotide exchange factor complexes (RABGEF-C)
Child terms with annotated genes: Trappiii complex (TRAPPIII) (11); Trappii complex (TRAPPII) (9)
